# PMC9528698-NIHMS1835045-supplement-Supp Table 44 11.xlsx-TTN control-Gene TTN

Organism: Homo sapiens
Source: Enrichr library Rummagene kinases
Set type: gene sets mined from supplementary tables of open-access papers
Resource: https://rummagene.com/

Genes (20):
ACSL1 ALAS2 CPM CSGALNACT1 FKBP5 HBA1 HBA2 HS3ST2 IL7 MAN1A1 MRC1 NHSL1 PDE4D PDGFC PDK4 SLC1A3 SPTA1 SRGAP1 TXNIP ZBTB16

Study: PMC9528698
